Gene set: PMC5192180-ncomms13853-s3.xlsx-AurB Substrate Array Raw data-Unnamed 2 AURKB
Species: Homo sapiens
Database: Enrichr library Rummagene kinases
Study: PMC5192180
Set type: gene sets mined from supplementary tables of open-access papers
Resource: https://rummagene.com/

Genes (62):
- KNL1 (kinetochore scaffold 1)
- HMGN5 (high mobility group nucleosome binding domain 5)
- INCENP (inner centromere protein)
- NSUN2 (NOP2/Sun RNA methyltransferase 2)
- HSP90AB3P (heat shock protein 90 alpha family class B member 3, pseudogene)
- BIRC6 (baculoviral IAP repeat containing 6)
- DDX3X (DEAD-box helicase 3 X-linked)
- KIF2C (kinesin family member 2C)
- NAGK (N-acetylglucosamine kinase)
- DDA1 (DET1 and DDB1 associated 1)
- AHNAK (AHNAK nucleoprotein)
- DSN1 (DSN1 component of MIS12 kinetochore complex)
- ATM (ATM serine/threonine kinase)
- DDX52 (DExD-box helicase 52)
- CCDC86 (coiled-coil domain containing 86)
- RBM14-RBM4 (RBM14-RBM4 readthrough)
- SH2D4A (SH2 domain containing 4A)
- UTP3 (UTP3 small subunit processome component)
- RPL21 (ribosomal protein L21)
- HSP90AB1 (heat shock protein 90 alpha family class B member 1)
- NELFE (negative elongation factor complex member E)
- DEK (DEK proto-oncogene)
- RPL8 (ribosomal protein L8)
- ZWINT (ZW10 interacting kinetochore protein)
- MISP (mitotic spindle positioning)
- RPS10 (ribosomal protein S10)
- RACGAP1 (Rac GTPase activating protein 1)
- H3-3A (H3.3 histone A)
- NUSAP1 (nucleolar and spindle associated protein 1)
- RBMX (RNA binding motif protein X-linked)
- CLIP1 (CAP-Gly domain containing linker protein 1)
- AURKB (aurora kinase B)
- KIF20A (kinesin family member 20A)
- GFAP (glial fibrillary acidic protein)
- PRC1 (protein regulator of cytokinesis 1)
- RBM14 (RNA binding motif protein 14)
- SSH3 (slingshot protein phosphatase 3)
- RIF1 (replication timing regulatory factor 1)
- RBM3 (RNA binding motif protein 3)
- COBLL1 (cordon-bleu WH2 repeat protein like 1)
- MPHOSPH10 (M-phase phosphoprotein 10)
- PPHLN1 (periphilin 1)
- KIF23 (kinesin family member 23)
- CKAP2 (cytoskeleton associated protein 2)
- PARD3 (par-3 family cell polarity regulator)
- CAVIN1 (caveolae associated protein 1)
- NSL1 (NSL1 component of MIS12 kinetochore complex)
- YY1 (YY1 transcription factor)
- CDCA5 (cell division cycle associated 5)
- LMO7 (LIM domain 7)
- PRKDC (protein kinase, DNA-activated, catalytic subunit)
- VIM (vimentin)
- HDAC5 (histone deacetylase 5)
- NDC80 (NDC80 kinetochore complex component)
- SUPT16H (SPT16 homolog, facilitates chromatin remodeling subunit)
- HMGN2 (high mobility group nucleosomal binding domain 2)
- CHMP4C (charged multivesicular body protein 4C)
- H3-5 (H3.5 histone)
- MAPRE3 (microtubule associated protein RP/EB family member 3)
- CENPA (centromere protein A)
- WWC1 (WW and C2 domain containing 1)
- ARHGAP21 (Rho GTPase activating protein 21)
